Organism: Mus musculus
Source: Alliance of Genome Resources curated wild-type expression (part 3 of 11)
Aspect: anatomical structure
Further genes annotated only to more specific terms: 519

Genes expressed here, continued:
- Chd8: (TS27, RNA in situ) PMID:30277262; (TS27, RNA in situ) PMID:30574290; 5 more
- Chdh: (TS22, RNA in situ) PMID:14681479
- Chga: (TS28, RT-PCR)
- Chgb (chromogranin B): (TS28, RNA in situ) PMID:16602821; (TS23, RNA in situ) PMID:16602821; 1 more
- Chic1: (TS23, RNA in situ) PMID:16602821; (TS28, RNA in situ) PMID:16602821
- Chic2: (TS28, knock-in reporter) PMID:24194600
- Chl1: (TS28, RNA in situ) PMID:16602821; (TS23, RNA in situ) PMID:16602821
- Chlsn: (TS28, knock-in reporter) PMID:24194600
- Chmp1a: (TS27, immunohistochemistry) PMID:30044992
- Chmp2b: (TS28, western) PMID:25698751
- Chmp4b: (TS28, western) PMID:25698751
- Chn1: (TS28, knock-in reporter) PMID:24194600; (TS28, RNA in situ) PMID:16602821; 1 more
- Chn2: (TS23, RNA in situ) PMID:16602821; (TS28, RNA in situ) PMID:16602821
- Chpt1: (TS28, knock-in reporter) PMID:24194600
- Chrac1: (TS28, knock-in reporter) PMID:24194600
- Chrd: (TS23, RNA in situ) PMID:10767089; (TS23, RNA in situ) PMID:16602821; 2 more
- Chrm1 (cholinergic receptor, muscarinic 1, CNS): (TS28, RNA in situ) PMID:16602821; (TS23, RNA in situ) PMID:16602821
- Chrm2: (TS23, RNA in situ) PMID:16602821; (TS28, RNA in situ) PMID:16602821
- Chrm3: (TS28, RNA in situ) PMID:16602821; (TS23, RNA in situ) PMID:16602821; 1 more
- Chrm4: (TS23, RNA in situ) PMID:16602821; (TS22, RNA in situ) PMID:14681479; 1 more
- Chrm5: (TS28, RNA in situ) PMID:16602821; (TS23, RNA in situ) PMID:16602821
- Chrna2: (TS28, RT-PCR)
- Chrna3: (TS28, RNA in situ) PMID:16602821; (TS23, RNA in situ) PMID:16602821
- Chrna4: (TS22, RNA in situ) PMID:17953485; (TS22, RNA in situ) PMID:14681479
- Chrna6: (TS23, RNA in situ) PMID:16602821; (TS28, RNA in situ) PMID:16602821
- Chrna7: (TS23, RNA in situ) PMID:16602821; (TS28, RNA in situ) PMID:16602821
- Chrnb2: (TS28, knock-in reporter) PMID:24194600; (TS22, RNA in situ) PMID:14681479; 2 more
- Chrnb3: (TS28, RNA in situ) PMID:16602821; (TS23, RNA in situ) PMID:16602821
- Chrnb4: (TS28, RNA in situ) PMID:16602821; (TS22, RNA in situ) PMID:17953485; 2 more
- Chst15: (TS22, RNA in situ) PMID:14681479
- Chst2: (TS28, northern) PMID:9712885; (TS22, RNA in situ) PMID:14681479
- Chst3: (TS28, RT-PCR); (TS28, knock-in reporter)
- Chst8: (TS28, knock-in reporter) PMID:24194600
- Chtf18: (TS28, knock-in reporter) PMID:24194600
- Chuk (conserved helix-loop-helix ubiquitous kinase): (TS28, RT-PCR)
- Cib1: (TS28, knock-in reporter) PMID:24194600
- Ciita: (TS23, RNA in situ) PMID:16602821; (TS28, RNA in situ) PMID:16602821
- Cilk1: (TS28, knock-in reporter) PMID:24194600
- Cimip2c: (TS23, RNA in situ) PMID:16602821
- Cirbp: (TS28, RNA in situ) PMID:15226823
- Cisd2: (TS28, RNA in situ) PMID:16602821; (TS23, RNA in situ) PMID:16602821
- Cit (citron): (TS23, RNA in situ) PMID:16602821; (TS28, RNA in situ) PMID:16602821
- Cited2: (TS27, RNA in situ) PMID:15618518; (TS22, RNA in situ) PMID:14681479
- Cited4: (TS28, knock-in reporter) PMID:24194600; (TS28, RNA in situ) PMID:15226823
- Ciz1: (TS28, RT-PCR) PMID:27163549; (TS28, immunohistochemistry) PMID:27163549; 3 more
- Ckap2l: (TS28, immunohistochemistry) PMID:24260314
- Ckap4: (TS28, knock-in reporter) PMID:24194600
- Ckap5: (TS28, western) PMID:23077057
- Ckb: (TS28, knock-in reporter) PMID:24194600; (TS22, RNA in situ) PMID:14681479; 2 more
- Ckmt1: (TS28, RNA in situ) PMID:16602821; (TS23, RNA in situ) PMID:16602821
- Cks2: (TS28, RT-PCR) PMID:15018818; (TS26, RT-PCR) PMID:15018818
- Clca3a1: (TS28, RT-PCR) PMID:19210762
- Clca3a2: (TS28, RT-PCR) PMID:19210762
- Clca3b: (TS28, RT-PCR) PMID:19210762
- Clcc1: (TS28, knock-in reporter) PMID:24194600
- Clcn1: (TS23, RNA in situ) PMID:16602821; (TS28, RNA in situ) PMID:16602821
- Clcn2: (TS28, RNA in situ) PMID:16602821; (TS23, RNA in situ) PMID:16602821
- Clcn3: (TS28, RNA in situ) PMID:7665160
- Cldn1: (TS23, RNA in situ) PMID:16602821; (TS28, RNA in situ) PMID:16602821
- Cldn12: (TS28, knock-in reporter) PMID:24194600
- Cldn13 (claudin 13): (TS28, knock-in reporter) PMID:24194600
- Cldn14: (TS22, RNA in situ) PMID:12466854
- Cldn19: (TS23, RNA in situ) PMID:21267068
- Cldn5: (TS28, RNA in situ) PMID:16602821; (TS28, RT-PCR) PMID:14614146; 1 more
- Cldn8 (claudin 8): (TS22, RNA in situ) PMID:12466854
- Clec2e: (TS28, RNA in situ) PMID:15226823
- Clgn: (TS28, RT-PCR)
- Clic1: (TS28, RT-PCR) PMID:32097463; (TS27, RT-PCR) PMID:32097463
- Clip3: (TS26, western) PMID:23482493
- Clk1: (TS28, RNA in situ) PMID:15226823
- Clk2 (CDC-like kinase 2): (TS28, RNA in situ) PMID:15226823
- Clmp: (TS27, RNA in situ) PMID:33408624; (TS28, RNA in situ) PMID:33408624; 1 more
- Cln3 (CLN3 lysosomal/endosomal transmembrane protein, battenin): (TS28, immunohistochemistry) PMID:27508227; (TS27, RNA in situ) PMID:27453211; 4 more
- Cln5: (TS26, immunohistochemistry) PMID:27508227; (TS23, RNA in situ) PMID:16602821; 4 more
- Cln6: (TS23, RNA in situ) PMID:16602821; (TS28, RNA in situ) PMID:16602821
- Cln8: (TS23, RNA in situ) PMID:16602821; (TS28, RNA in situ) PMID:15826318; 1 more
- Clock: (TS28, western) PMID:41501308
- Clptm1 (cleft lip and palate associated transmembrane protein 1): (TS28, knock-in reporter) PMID:38942471
- Clpx: (TS28, knock-in reporter) PMID:24194600
- Clstn1: (TS28, RNA in situ) PMID:24613359; (TS28, RNA in situ) PMID:16602821; 2 more
- Clstn2 (calsyntenin 2): (TS28, RNA in situ) PMID:24613359
- Clstn3: (TS28, knock-in reporter) PMID:24194600; (TS28, RNA in situ) PMID:24613359
- Cltb (clathrin light chain B): (TS28, RNA in situ) PMID:15226823
- Clu: (TS23, RNA in situ) PMID:16602821; (TS28, RNA in situ) PMID:16602821
- Cluh: (TS28, western) PMID:28188211
- Clvs1: (TS28, knock-in reporter) PMID:24194600
- Clybl: (TS28, knock-in reporter) PMID:24194600; (TS22, RNA in situ) PMID:14681479
- Cmas: (TS22, RNA in situ) PMID:14681479
- Cmklr1: (TS28, RNA in situ) PMID:16602821; (TS23, RNA in situ) PMID:16602821
- Cmklr2: (TS27, RT-PCR) PMID:24589776; (TS28, RT-PCR) PMID:24589776
- Cmpk2: (TS28, knock-in reporter) PMID:24194600
- Cmtm5: (TS23, RNA in situ) PMID:16602821; (TS28, RNA in situ) PMID:16602821
- Cmtr2: (TS28, knock-in reporter) PMID:24194600
- Cnbp: (TS28, knock-in reporter) PMID:24194600; (TS28, RT-PCR)
- Cnih1: (TS22, RNA in situ) PMID:14681479
- Cnih2: (TS22, RNA in situ) PMID:14681479; (TS28, knock-in reporter) PMID:24194600
- Cnih3: (TS22, RNA in situ) PMID:14681479
- Cnmd: (TS28, RNA in situ) PMID:16602821; (TS23, RNA in situ) PMID:16602821
- Cnn2: (TS28, RNA in situ) PMID:16602821; (TS23, RNA in situ) PMID:16602821
- Cnnm2 (cyclin M2): (TS28, RNA in situ) PMID:16602821; (TS23, RNA in situ) PMID:16602821
- Cnot1: (TS23, RNA in situ) PMID:16602821; (TS28, RNA in situ) PMID:16602821; 2 more
- Cnot10: (TS28, western) PMID:21741365
- Cnot2: (TS28, western) PMID:21741365
- Cnot3: (TS28, western) PMID:21741365
- Cnot6: (TS22, RNA in situ) PMID:14681479; (TS28, western) PMID:21741365
- Cnot6l: (TS28, western) PMID:21741365
- Cnot7: (TS28, western) PMID:21741365
- Cnot8: (TS28, western) PMID:21741365
- Cnot9: (TS28, western) PMID:21741365
- Cnp: (TS28, western) PMID:9883720; (TS28, knock-in reporter) PMID:24194600
- Cnppd1: (TS28, knock-in reporter) PMID:24194600
- Cnpy1: (TS23, RNA in situ) PMID:21267068
- Cnr1: (TS22, RNA in situ) PMID:14681479; (TS28, RT-PCR); 3 more
- Cnr2: (TS23, RNA in situ) PMID:16602821; (TS28, RNA in situ) PMID:16602821
- Cntfr: (TS23, RNA in situ) PMID:16602821; (TS28, RNA in situ) PMID:16602821
- Cntn1: (TS26, immunohistochemistry) PMID:25820347; (TS22, immunohistochemistry) PMID:25820347; 7 more
- Cntn2: (TS21, immunohistochemistry) PMID:8089271; (TS23, immunohistochemistry) PMID:8089271; 6 more
- Cntn4: (TS28, RNA in situ) PMID:16602821; (TS23, RNA in situ) PMID:16602821
- Cntn6: (TS27, northern) PMID:10717476; (TS28, northern) PMID:10717476
- Cntnap2: (TS23, RT-PCR) PMID:28610618; (TS28, RT-PCR) PMID:28610618
- Coasy: (TS28, northern) PMID:11980892
- Col18a1: (TS28, knock-in reporter) PMID:24194600; (TS22, RNA in situ) PMID:14681479
- Col19a1 (collagen, type XIX, alpha 1): (TS28, RT-PCR) PMID:9202028
- Col1a2: (TS28, knock-in reporter) PMID:24194600
- Col20a1: (TS28, RNA in situ) PMID:16602821; (TS23, RNA in situ) PMID:16602821
- Col22a1 (collagen, type XXII, alpha 1): (TS28, RNA in situ) PMID:15226823
- Col26a1: (TS28, RT-PCR) PMID:15018818; (TS26, RT-PCR) PMID:15018818
- Col27a1: (TS28, RT-PCR) PMID:12714037
- Col3a1: (TS28, RNA in situ) PMID:16602821
- Col4a1: (TS28, RT-PCR); (TS22, RNA in situ) PMID:14681479
- Col4a5: (TS28, knock-in reporter) PMID:24194600
- Col6a1: (TS22, RNA in situ) PMID:14681479
- Col6a2: (TS28, knock-in reporter) PMID:24194600
- Col9a2: (TS23, RNA in situ) PMID:16602821; (TS28, RNA in situ) PMID:16602821; 1 more
- Col9a3: (TS23, RNA in situ) PMID:16602821; (TS28, RNA in situ) PMID:16602821
- Colgalt2: (TS28, RNA in situ) PMID:16602821; (TS23, RNA in situ) PMID:16602821
- Commd5: (TS28, RNA in situ) PMID:15226823
- Commd9: (TS28, knock-in reporter) PMID:24194600
- Comt: (TS28, knock-in reporter) PMID:24194600; (TS28, immunohistochemistry) PMID:14614146; 4 more
- Copb2: (TS28, RNA in situ) PMID:15226823
- Copg1 (coatomer protein complex, subunit gamma 1): (TS22, RNA in situ) PMID:14681479
- Cops2: (TS22, RNA in situ) PMID:14681479; (TS28, western) PMID:15183309
- Cops5: (TS28, western) PMID:15183309; (TS27, RNA in situ) PMID:15618518
- Cops7a: (TS28, knock-in reporter) PMID:24194600
- Cops7b: (TS28, RNA in situ) PMID:16602821; (TS23, RNA in situ) PMID:16602821
- Coq10a: (TS28, RNA in situ) PMID:15226823
- Coq2: (TS28, knock-in reporter) PMID:24194600
- Coq7: (TS28, northern) PMID:11585841
- Coq8b: (TS28, knock-in reporter) PMID:24194600
- Coro1a: (TS28, knock-in reporter) PMID:24194600
- Coro1c: (TS28, immunohistochemistry) PMID:15813925; (TS28, western) PMID:15813925; 1 more
- Cort: (TS23, RNA in situ) PMID:16602821; (TS28, RNA in situ) PMID:16602821
- Cox15: (TS28, knock-in reporter) PMID:24194600
- Cox4i1: (TS28, RT-PCR)
- Cox4i2: (TS22, RNA in situ) PMID:14681479
- Cox5a: (TS22, RNA in situ) PMID:14681479
- Cox6b1: (TS22, RNA in situ) PMID:14681479
- Cox6c: (TS22, RNA in situ) PMID:14681479
- Cox7c (cytochrome c oxidase subunit 7C): (TS28, knock-in reporter) PMID:24194600
- Cp: (TS28, RT-PCR); (TS28, RNA in situ) PMID:16602821; 2 more
- Cpa6: (TS22, RNA in situ) PMID:15950771
- Cpb1: (TS28, knock-in reporter) PMID:24194600
- Cpd: (TS22, RNA in situ) PMID:14681479
- Cpe: (TS23, RNA in situ) PMID:16602821; (TS28, RNA in situ) PMID:16602821; 1 more
- Cplx1 (complexin 1): (TS23, RNA in situ) PMID:16602821; (TS28, RNA in situ) PMID:16602821
- Cplx2: (TS28, RNA in situ) PMID:15226823
- Cpne5: (TS28, western) PMID:18614158; (TS27, western) PMID:18614158
- Cpsf4l: (TS28, RNA in situ) PMID:16602821; (TS23, RNA in situ) PMID:16602821
- Cpsf6: (TS28, RNA in situ) PMID:15226823
- Cpsf7: (TS28, RNA in situ) PMID:15226823
- Cpt1c: (TS28, knock-in reporter) PMID:24194600; (TS28, RNA in situ) PMID:16602821; 1 more
- Cpt2: (TS22, RNA in situ) PMID:14681479; (TS28, RNA in situ) PMID:16602821; 1 more
- Cpxm1: (TS22, RNA in situ) PMID:14681479
- Cpz: (TS22, RNA in situ) PMID:14681479
- Cr1l: (TS28, RT-PCR); (TS28, knock-in reporter) PMID:24194600
- Crabp1: (TS21, RNA in situ) PMID:11860520; (TS22, RNA in situ) PMID:14681479
- Cracr2a: (TS28, knock-in reporter) PMID:24194600
- Crat: (TS22, RNA in situ) PMID:14681479
- Crb1: (TS22, RNA in situ) PMID:14681479
- Crb3: (TS23, RNA in situ) PMID:16602821; (TS28, RNA in situ) PMID:16602821
- Crbn: (TS28, RT-PCR) PMID:20131966; (TS28, knock-in reporter) PMID:24194600
- Creb1: (TS28, western) PMID:20519520
- Creb3l4: (TS23, RNA in situ) PMID:16602821; (TS28, RNA in situ) PMID:16602821
- Crebzf: (TS23, RNA in situ) PMID:16602821; (TS28, RNA in situ) PMID:16602821
- Creld2: (TS28, RT-PCR) PMID:27163549; (TS28, knock-in reporter) PMID:24194600
- Crh: (TS23, immunohistochemistry) PMID:10619566; (TS25, immunohistochemistry) PMID:10619566; 3 more
- Crhr2: (TS28, RT-PCR) PMID:15514029; (TS23, RNA in situ) PMID:16602821; 1 more
- Crim1: (TS28, RNA in situ) PMID:16602821; (TS23, RNA in situ) PMID:16602821
- Crip2: (TS28, immunohistochemistry) PMID:21601656
- Cript: (TS28, knock-in reporter) PMID:24194600
- Cripto: (TS28, RNase protection) PMID:7916676
- Crk: (TS23, RNA in situ) PMID:16602821; (TS27, western) PMID:16687575; 2 more
- Crkl: (TS28, RT-PCR) PMID:14614146; (TS28, RNA in situ) PMID:16602821; 1 more
- Crls1: (TS22, RNA in situ) PMID:14681479
- Crot: (TS28, RT-PCR) PMID:28335007
- Crx: (TS22, immunohistochemistry) PMID:19936203
- Crxos: (TS23, RNA in situ) PMID:16602821; (TS28, RNA in situ) PMID:16602821
- Cry2 (cryptochrome circadian regulator 2): (TS22, RNA in situ) PMID:14681479
- Cryaa: (TS22, RNA in situ) PMID:12466854
- Cryab: (TS28, RNA in situ) PMID:16602821; (TS23, RNA in situ) PMID:16602821
- Crygb: (TS23, RNA in situ) PMID:16602821; (TS28, RNA in situ) PMID:16602821
- Cryge: (TS23, RNA in situ) PMID:16602821; (TS28, RNA in situ) PMID:16602821
- Crym: (TS28, knock-in reporter) PMID:24194600
- Cryzl1: (TS22, RNA in situ) PMID:14681479
- Cs: (TS22, RNA in situ) PMID:14681479; (TS22, RNA in situ) PMID:17626619
- Csf1: (TS28, RT-PCR) PMID:20504948
- Csf1r: (TS28, RT-PCR) PMID:20504948; (TS28, RNA in situ) PMID:16602821; 1 more
- Csk: (TS28, knock-in reporter) PMID:24194600
- Csl: (TS22, RNA in situ) PMID:17626619; (TS22, RNA in situ) PMID:14681479
- Csn3: (TS28, RNA in situ) PMID:16602821; (TS23, RNA in situ) PMID:16602821
- Csnk1d: (TS23, RNA in situ) PMID:16602821; (TS23, RNA in situ) PMID:21267068; 1 more
- Csnk1e (casein kinase 1, epsilon): (TS23, RNA in situ) PMID:21267068; (TS23, RNA in situ) PMID:16602821; 2 more
- Csnk1g1: (TS28, RNA in situ) PMID:16602821; (TS23, RNA in situ) PMID:16602821
- Csnk1g3: (TS28, RNA in situ) PMID:16602821; (TS23, RNA in situ) PMID:16602821
- Csnk2a1: (TS28, RNA in situ) PMID:15226823; (TS28, RNA in situ) PMID:16602821; 4 more
- Csnk2a2: (TS23, RNA in situ) PMID:21267068; (TS22, RNA in situ) PMID:14681479
- Cspg4: (TS28, immunohistochemistry) PMID:10366628; (TS26, immunohistochemistry) PMID:19217896; 1 more
- Cspg5: (TS28, RNA in situ) PMID:16602821; (TS23, RNA in situ) PMID:16602821
- Csrnp3: (TS28, RT-PCR) PMID:17433858
- Csrp1: (TS22, RNA in situ) PMID:14681479
- Cst3: (TS23, RNA in situ) PMID:16602821; (TS28, RNA in situ) PMID:16602821
- Cst6: (TS28, RT-PCR) PMID:12393798
- Cstb: (TS22, RNA in situ) PMID:12466854
- Ctcf: (TS27, RNA in situ) PMID:15618518; (TS28, RT-PCR)
- Ctdsp1: (TS28, knock-in reporter) PMID:24194600
- Ctdspl: (TS28, knock-in reporter) PMID:24194600
- Ctdspl2: (TS28, knock-in reporter) PMID:24194600
- Ctnna1: (TS22, RNA in situ) PMID:14681479
- Ctnna2: (TS22, RNA in situ) PMID:14681479
- Ctnnb1: (TS22, immunohistochemistry) PMID:38526932; (TS23, RNA in situ) PMID:21267068; 3 more
- Ctnnbip1: (TS28, knock-in reporter) PMID:24194600; (TS23, RNA in situ) PMID:21267068
- Ctnnd1: (TS23, RNA in situ) PMID:16602821; (TS28, RNA in situ) PMID:16602821
- Ctnnd2: (TS26, immunohistochemistry) PMID:16973151; (TS28, immunohistochemistry) PMID:10753311
- Ctps2: (TS22, RNA in situ) PMID:14681479
- Ctsc: (TS28, RNA in situ) PMID:16602821; (TS28, knock-in reporter); 2 more
- Ctsd: (TS28, RNA in situ) PMID:16602821; (TS23, RNA in situ) PMID:16602821
- Ctsk: (TS23, RNA in situ) PMID:16602821; (TS28, RNA in situ) PMID:16602821
- Ctsl: (TS23, RNA in situ) PMID:16602821; (TS28, RNA in situ) PMID:16602821
- Ctso: (TS28, knock-in reporter) PMID:24194600
- Cttn: (TS28, knock-in reporter) PMID:24194600
- Cul4a: (TS28, knock-in reporter) PMID:24194600
- Cul5: (TS22, knock-in reporter) PMID:30269386; (TS28, knock-in reporter) PMID:24194600
- Cux1: (TS28, RNA in situ) PMID:16602821; (TS27, RNA in situ) PMID:15618518; 2 more
- Cux2: (TS24, immunohistochemistry) PMID:27198720; (TS25, immunohistochemistry) PMID:27198720
- Cwc27: (TS28, knock-in reporter) PMID:24194600
- Cx3cl1: (TS28, RNA in situ) PMID:16602821; (TS23, RNA in situ) PMID:16602821; 1 more
- Cxadr: (TS27, RNA in situ) PMID:10814828; (TS28, northern) PMID:10814828
- Cxcl1: (TS23, RNA in situ) PMID:16602821; (TS28, RNA in situ) PMID:16602821
- Cxcl12: (TS22, RNA in situ) PMID:14681479; (TS28, RT-PCR); 3 more
- Cxcl13: (TS28, RNA in situ) PMID:16602821; (TS23, RNA in situ) PMID:16602821
- Cxcl15: (TS23, RNA in situ) PMID:16602821; (TS28, RNA in situ) PMID:16602821
- Cxcl5: (TS28, RNA in situ) PMID:16602821; (TS23, RNA in situ) PMID:16602821
- Cxcl9: (TS28, RNA in situ) PMID:16602821; (TS23, RNA in situ) PMID:16602821
- Cxcr3: (TS28, RT-PCR); (TS28, knock-in reporter)
- Cxcr4: (TS22, RNA in situ) PMID:21440680; (TS28, RNA in situ) PMID:16602821; 1 more
- Cxcr5: (TS28, RNA in situ) PMID:16602821; (TS23, RNA in situ) PMID:16602821
- Cxcr6: (TS28, RNA in situ) PMID:16602821; (TS23, RNA in situ) PMID:16602821
- Cxxc1: (TS27, RNA in situ) PMID:15618518; (TS23, RNA in situ) PMID:16602821; 1 more
- Cxxc4: (TS23, RNA in situ) PMID:21267068
- Cyb5d1: (TS28, knock-in reporter) PMID:24194600
- Cyb5d2: (TS28, knock-in reporter) PMID:24194600
- Cyb5r3: (TS28, knock-in reporter) PMID:24194600
- Cybb (cytochrome b-245, beta polypeptide): (TS28, RT-PCR); (TS28, knock-in reporter) PMID:24194600
- Cybrd1: (TS28, RNA in situ) PMID:16602821; (TS23, RNA in situ) PMID:16602821
- Cyfip1: (TS27, western) PMID:30687000; (TS26, RNA in situ) PMID:20029941; 5 more
- Cyfip2: (TS26, RT-PCR) PMID:30687000; (TS28, RNA in situ) PMID:16602821; 4 more
- Cygb: (TS28, knock-in reporter) PMID:24194600
- Cyp17a1: (TS26, immunohistochemistry) PMID:7588260; (TS28, immunohistochemistry) PMID:7588260; 2 more
- Cyp19a1 (cytochrome P450, family 19, subfamily a, polypeptide 1): (TS28, RNA in situ) PMID:16602821; (TS23, RNA in situ) PMID:16602821
- Cyp26b1: (TS22, RNA in situ) PMID:11744378; (TS22, RNA in situ) PMID:14681479
- Cyp27a1: (TS23, RNA in situ) PMID:16602821; (TS28, RNA in situ) PMID:16602821
- Cyp2u1: (TS28, knock-in reporter) PMID:24194600
- Cyp39a1: (TS22, RNA in situ) PMID:14681479
- Cyp3a11: (TS22, RNA in situ) PMID:14681479
- Cyp46a1: (TS28, immunohistochemistry) PMID:18241055
- Cyp4f13: (TS22, RNA in situ) PMID:14681479
- Cyp4f14: (TS22, RNA in situ) PMID:14681479
- Cyp4v3: (TS28, RNA in situ) PMID:16602821; (TS23, RNA in situ) PMID:16602821
- Cyp7b1: (TS28, RT-PCR); (TS28, knock-in reporter) PMID:24194600
- Cyren: (TS28, knock-in reporter) PMID:24194600
- Cysltr1: (TS28, RNA in situ) PMID:16602821; (TS23, RNA in situ) PMID:16602821
- D130043K22Rik (RIKEN cDNA D130043K22 gene): (TS21, RNA in situ) PMID:16600991
- D16Ertd472e: (TS22, RNA in situ) PMID:14681479
- D430019H16Rik (RIKEN cDNA D430019H16 gene): (TS26, RT-PCR) PMID:15018818; (TS28, RT-PCR) PMID:15018818
- D630045J12Rik: (TS23, RNA in situ) PMID:16602821; (TS28, RNA in situ) PMID:16602821
- Daam1: (TS28, knock-in reporter) PMID:24194600; (TS23, RNA in situ) PMID:21267068
- Daam2: (TS23, RNA in situ) PMID:21267068; (TS28, knock-in reporter) PMID:24194600
- Dab1: (TS23, RNA in situ) PMID:10380922; (TS23, RNA in situ) PMID:16602821; 4 more
- Dab2: (TS23, RNA in situ) PMID:16602821; (TS28, RNA in situ) PMID:16602821
- Dach1: (TS28, knock-in reporter) PMID:24194600; (TS22, RNA in situ) PMID:21440680
- Dact1: (TS28, knock-in reporter) PMID:24681206; (TS23, RNA in situ) PMID:21267068; 1 more
- Dact2: (TS28, knock-in reporter) PMID:24194600
- Dad1 (defender against cell death 1): (TS22, RT-PCR) PMID:16679559; (TS28, RT-PCR)
- Dag1: (TS26, western) PMID:23940011; (TS28, western) PMID:39760982; 3 more
- Dao (D-amino acid oxidase): (TS28, RT-PCR) PMID:40913379; (TS26, RT-PCR) PMID:40913379
- Dap3: (TS23, RNA in situ) PMID:16602821; (TS28, RNA in situ) PMID:16602821
- Dapk1: (TS28, RNA in situ) PMID:16602821; (TS23, RNA in situ) PMID:16602821
- Dars1: (TS22, RNA in situ) PMID:14681479
- Dazap1: (TS22, RNA in situ) PMID:14681479
- Dbh: (TS28, RT-PCR) PMID:26402067
- Dbn1: (TS28, knock-in reporter) PMID:24194600
- Dbnl: (TS28, RNA in situ) PMID:16602821; (TS23, RNA in situ) PMID:16602821
- Dbpht2: (TS26, RNA in situ) PMID:12684778
- Dbr1: (TS28, knock-in reporter) PMID:24194600
- Dbt: (TS22, RNA in situ) PMID:14681479
- Dbx1: (TS28, knock-in reporter); (TS23, RNA in situ) PMID:7811640; 1 more
- Dcaf10: (TS28, knock-in reporter) PMID:24194600
- Dcc: (TS28, RNA in situ) PMID:16602821; (TS23, RNA in situ) PMID:16602821; 2 more
- Dcdc2a: (TS22, RNA in situ) PMID:16869982
- Dchs1 (dachsous cadherin related 1): (TS28, RNA in situ) PMID:16059920; (TS28, RT-PCR) PMID:16059920
- Dchs2: (TS28, RNA in situ) PMID:16059920
- Dclk1: (TS21, RNA in situ) PMID:10533048; (TS23, RNA in situ) PMID:16602821; 3 more
- Dclk2 (doublecortin-like kinase 2): (TS22, RNA in situ) PMID:14681479; (TS27, RNA in situ) PMID:18075264
- Dcn: (TS28, RNA in situ) PMID:16602821
- Dcps: (TS28, knock-in reporter) PMID:24194600
- Dcx: (TS21, RNA in situ) PMID:10533048; (TS28, immunohistochemistry) PMID:23472759; 6 more
- Ddah2: (TS22, RNA in situ) PMID:14681479
- Ddc: (TS28, RT-PCR) PMID:34239874
- Ddit3: (TS28, knock-in reporter) PMID:24194600
- Ddo (D-aspartate oxidase): (TS26, RT-PCR) PMID:40913379; (TS28, RT-PCR) PMID:40913379; 1 more
- Ddr1: (TS28, RNA in situ) PMID:16602821; (TS23, RNA in situ) PMID:16602821
- Ddr2 (discoidin domain receptor family, member 2): (TS23, RNA in situ) PMID:16602821; (TS28, RNA in situ) PMID:16602821
- Ddt: (TS28, knock-in reporter) PMID:24194600
- Ddx17: (TS28, RNA in situ) PMID:16602821; (TS23, RNA in situ) PMID:16602821
- Ddx39a: (TS28, knock-in reporter) PMID:24194600
- Ddx3x: (TS28, RT-PCR); (TS22, RNA in situ) PMID:14681479
- Ddx5: (TS22, RNA in situ) PMID:14681479
- Dedd: (TS28, RNA in situ) PMID:16602821; (TS23, RNA in situ) PMID:16602821
- Def8: (TS28, RNA in situ) PMID:15226823
- Defb11 (defensin beta 11): (TS23, RNA in situ) PMID:16602821; (TS28, RNA in situ) PMID:16602821
- Dennd2b: (TS28, RNA in situ) PMID:19843505
- Dennd2d: (TS28, knock-in reporter) PMID:24194600
- Dennd6b: (TS23, RNA in situ) PMID:21267068
- Desi2: (TS28, western) PMID:21553223
- Dgcr2: (TS28, RNA in situ) PMID:16602821; (TS28, knock-in reporter) PMID:24194600; 3 more
- Dgcr6: (TS28, RT-PCR) PMID:14614146; (TS23, RNA in situ) PMID:16602821; 1 more
- Dgcr8: (TS28, RNA in situ) PMID:16602821; (TS28, RT-PCR) PMID:14614146; 1 more
- Dgkb: (TS23, RNA in situ) PMID:16602821; (TS28, RNA in situ) PMID:16602821
- Dgkd: (TS28, RNA in situ) PMID:17357084; (TS28, RT-PCR) PMID:17357084
- Dgkg: (TS28, RNA in situ) PMID:16602821; (TS22, RNA in situ) PMID:14681479; 1 more
- Dgkq: (TS23, RNA in situ) PMID:16602821; (TS28, knock-in reporter) PMID:24194600; 1 more
- Dguok: (TS23, RNA in situ) PMID:16602821; (TS28, RNA in situ) PMID:16602821
- Dhcr24: (TS22, RNA in situ) PMID:14681479; (TS28, RNA in situ) PMID:16602821; 1 more
- Dhfr: (TS22, RNA in situ) PMID:14681479; (TS28, RNase protection) PMID:1989904
- Dhh: (TS28, RNA in situ) PMID:16602821; (TS23, RNA in situ) PMID:16602821
- Dhrs3: (TS23, RNA in situ) PMID:16602821; (TS28, RNA in situ) PMID:16602821; 1 more
- Dhx16: (TS28, knock-in reporter) PMID:24194600
- Dhx29: (TS28, knock-in reporter) PMID:24194600
- Dhx30: (TS28, RT-PCR) PMID:30995482; (TS28, knock-in reporter) PMID:24194600
- Dhx40 (DEAH-box helicase 40): (TS28, knock-in reporter) PMID:24194600
- Dhx57: (TS23, RNA in situ) PMID:16602821; (TS28, RNA in situ) PMID:16602821
- Dhx58: (TS23, RNA in situ) PMID:16602821; (TS28, RNA in situ) PMID:16602821
- Dicer1: (TS28, knock-in reporter) PMID:24194600
- Dip2a: (TS28, RT-PCR) PMID:26605542; (TS28, RT-PCR) PMID:31600191; 1 more
- Dip2b: (TS23, RNA in situ) PMID:16602821; (TS28, knock-in reporter) PMID:32153366; 1 more
- Diras1: (TS23, RNA in situ) PMID:16602821; (TS28, RNA in situ) PMID:16602821
- Disc1: (TS27, RNA in situ) PMID:14960334; (TS28, immunohistochemistry) PMID:15381924
- Dixdc1: (TS21, RNA in situ) PMID:15857680; (TS28, RNA in situ) PMID:15857680; 1 more
- Dkk3: (TS22, RNA in situ) PMID:14681479; (TS23, RNA in situ) PMID:21267068
- Dld: (TS22, RNA in situ) PMID:14681479; (TS22, RNA in situ) PMID:17626619
- Dlg1: (TS22, knock-in reporter) PMID:11238884; (TS28, RT-PCR) PMID:30995482; 3 more
- Dlg2: (TS23, RNA in situ) PMID:16602821; (TS28, RNA in situ) PMID:16602821
- Dlg3: (TS28, RNA in situ) PMID:16602821; (TS23, RNA in situ) PMID:16602821
- Dlg4: (TS28, western) PMID:34799629; (TS23, RNA in situ) PMID:16602821; 1 more
- Dlg5: (TS28, knock-in reporter) PMID:24194600
- Dlk1: (TS22, RNA in situ) PMID:14681479
- Dlk2: (TS24, RNA in situ) PMID:30888503
- Dll1: (TS28, RNA in situ) PMID:16602821; (TS22, RNA in situ) PMID:14681479; 1 more
- Dlst: (TS22, RNA in situ) PMID:14681479; (TS22, RNA in situ) PMID:17626619
- Dlx1: (TS22, RNA in situ) PMID:14681479
- Dlx3: (TS22, RNA in situ) PMID:14681479; (TS23, RNA in situ) PMID:16602821; 1 more
- Dlx5: (TS28, RNA in situ) PMID:16602821; (TS23, RNA in situ) PMID:16602821; 1 more
- Dlx6: (TS23, RNA in situ) PMID:16602821
- Dmac2l: (TS28, knock-in reporter) PMID:24194600
- Dmap1: (TS28, knock-in reporter) PMID:24194600
- Dmbt1 (deleted in malignant brain tumors 1): (TS28, RNA in situ) PMID:16602821; (TS23, RNA in situ) PMID:16602821
- Dmbx1: (TS28, RNA in situ) PMID:16602821; (TS22, RNA in situ) PMID:12175515; 3 more
- Dmd: (TS21, RNA in situ) PMID:1429837; (TS28, western) PMID:39760982; 1 more
- Dmp1: (TS28, knock-in reporter) PMID:24194600
- Dmrta2: (TS22, RNA in situ) PMID:14681479
- Dmtf1: (TS23, RNA in situ) PMID:16602821; (TS28, RNA in situ) PMID:16602821
- Dmtn: (TS28, RNA in situ) PMID:16602821; (TS23, RNA in situ) PMID:16602821
- Dnah1: (TS23, RNA in situ) PMID:21267068
- Dnaja1: (TS28, knock-in reporter) PMID:24194600
- Dnaja4: (TS28, knock-in reporter) PMID:24194600
- Dnajb1: (TS23, RNA in situ) PMID:16602821; (TS28, RNA in situ) PMID:16602821
- Dnajb12: (TS28, knock-in reporter) PMID:24194600
- Dnajb3: (TS28, knock-in reporter) PMID:24194600
- Dnajb5: (TS23, RNA in situ) PMID:21267068
- Dnajb9: (TS22, RNA in situ) PMID:14681479
- Dnajc13: (TS28, RT-PCR) PMID:30995482
- Dnajc14: (TS28, knock-in reporter) PMID:24194600
- Dnajc15: (TS28, knock-in reporter) PMID:24194600
- Dnajc16: (TS22, RNA in situ) PMID:14681479; (TS28, knock-in reporter) PMID:24194600
- Dnajc18: (TS28, knock-in reporter) PMID:24194600
- Dnajc2 (DnaJ heat shock protein family (Hsp40) member C2): (TS28, RT-PCR)
- Dnajc28: (TS28, knock-in reporter) PMID:24194600
- Dnajc3: (TS28, RT-PCR)
- Dnajc30: (TS28, knock-in reporter) PMID:24194600
- Dnajc5g: (TS28, knock-in reporter) PMID:24194600
- Dnajc7: (TS28, knock-in reporter) PMID:24194600
- Dnajc9: (TS28, knock-in reporter) PMID:24194600
- Dnal4: (TS28, RNA in situ) PMID:16602821; (TS23, RNA in situ) PMID:16602821
- Dnase1l2: (TS28, knock-in reporter) PMID:24194600
- Dnm2: (TS23, RNA in situ) PMID:16602821; (TS28, RNA in situ) PMID:16602821
- Dnmt1 (DNA methyltransferase 1): (TS28, RNA in situ) PMID:16602821; (TS23, RNA in situ) PMID:16602821
- Dnmt3a: (TS28, RNA in situ) PMID:16602821; (TS23, RNA in situ) PMID:16602821
- Dnmt3l: (TS22, RNA in situ) PMID:14681479
- Dnttip1: (TS28, knock-in reporter) PMID:24194600
- Doc2g: (TS28, RNA in situ) PMID:16602821; (TS23, RNA in situ) PMID:16602821
- Dock10: (TS23, RNA in situ) PMID:16602821; (TS28, RNA in situ) PMID:16602821
- Dock11: (TS28, knock-in reporter) PMID:24194600
- Dock2: (TS23, RNA in situ) PMID:16602821; (TS28, RNA in situ) PMID:16602821
- Dock3: (TS23, RNA in situ) PMID:16602821; (TS28, RNA in situ) PMID:16602821
- Dock6: (TS28, RT-PCR) PMID:21820096
- Dock7: (TS28, RNA in situ) PMID:16602821; (TS23, RNA in situ) PMID:16602821
- Dock8: (TS28, RNA in situ) PMID:16602821
- Dohh: (TS28, RNA in situ) PMID:15226823
- Dok1: (TS23, RNA in situ) PMID:16602821; (TS28, RNA in situ) PMID:16602821
- Dok4: (TS28, RNA in situ) PMID:16602821; (TS23, RNA in situ) PMID:16602821
- Dok5: (TS28, RNA in situ) PMID:16602821; (TS23, RNA in situ) PMID:16602821
- Dok7 (docking protein 7): (TS28, knock-in reporter) PMID:24194600
- Donson: (TS22, RNA in situ) PMID:28630177
- Dop1a: (TS28, RT-PCR) PMID:23055939
- Dop1b: (TS22, RNA in situ) PMID:12466854
- Dpf1: (TS23, RNA in situ) PMID:16602821; (TS22, RNA in situ) PMID:14681479; 2 more
- Dpf2: (TS28, RNA in situ) PMID:16602821; (TS23, RNA in situ) PMID:16602821; 1 more
- Dpf3: (TS28, northern) PMID:11845289; (TS28, RNA in situ) PMID:16602821; 2 more
- Dpm2: (TS28, knock-in reporter) PMID:24194600
- Dpm3 (dolichyl-phosphate mannosyltransferase polypeptide 3): (TS28, knock-in reporter) PMID:24194600; (TS28, RNA in situ) PMID:15226823
- Dppa1: (TS23, RNA in situ) PMID:16602821; (TS28, knock-in reporter) PMID:24194600; 1 more
- Dppa3: (TS28, RNA in situ) PMID:16602821; (TS23, RNA in situ) PMID:16602821

Structure: cerebellum
Identifier: EMAPA:17787
Parent terms: part of metencephalon alar plate
Child terms with annotated genes: cerebellum intraventricular portion (20); rest of cerebellum (632); cerebellum dorsal part (4); cerebellum lateral part (7); cerebellum layer (1321); cerebellum vermis (37); cerebellar hemisphere (12); cerebellum lobe (10); cerebellum white matter (159); cerebellum Purkinje cell cluster (45); cerebellum gray matter (922); cerebellum lobule (32); cerebellum fissure (1)
